# CICLOPIROX

Organism: Homo sapiens
Source: Probes & Drugs

Targets (17):
- ADRA1A (adrenoceptor alpha 1A): cellular pActivity 4.64
- ALOX12 (arachidonate 12-lipoxygenase, 12S type): biochemical pActivity 6.1
- ATP1A1 (ATPase Na+/K+ transporting subunit alpha 1): binding agent
- CHRM1 (cholinergic receptor muscarinic 1): cellular pActivity 4.55
- CYP1A2 (cytochrome P450 family 1 subfamily A member 2): biochemical pActivity 4.8
- DOHH (deoxyhypusine hydroxylase): biochemical pActivity 5.3
- HIF1A (hypoxia inducible factor 1 subunit alpha): biochemical pActivity 6.5
- KDM4B (lysine demethylase 4B): biochemical pActivity 5.42
- KDM4E (lysine demethylase 4E): biochemical pActivity 4.75
- LMNA (lamin A/C): biochemical pActivity 5.1
- MAPK1 (mitogen-activated protein kinase 1): biochemical pActivity 4.9
- NR1I2 (nuclear receptor subfamily 1 group I member 2): biochemical pActivity 4.58
- PARP1 (poly(ADP-ribose) polymerase 1): inhibitor; biochemical pActivity 6.8
- PF3D7_1443900: biochemical pActivity 5.92
- RORC (RAR related orphan receptor C): biochemical pActivity 5.78
- TBXA2R (thromboxane A2 receptor): cellular pActivity 4.6
- TP53 (tumor protein p53): biochemical pActivity 5.0
